# GO0005131 growth hormone receptor binding

Organism: Homo sapiens
Source: miEAA, miRWalk GO mature

microRNAs (14):
hsa-miR-335-5p hsa-miR-106b-5p hsa-miR-124-3p hsa-miR-194-5p hsa-miR-17-5p hsa-miR-15b-5p hsa-miR-16-5p hsa-miR-7-5p hsa-miR-135a-5p hsa-miR-195-5p hsa-miR-23b-3p hsa-miR-375-3p hsa-miR-128-3p hsa-miR-20a-5p
